Interleukin (IL)
Therapeutic Target Database, clinical trial target

Synonyms: Interleukin

Drugs by highest clinical status
Phase 2: PF-04236921 (inhibitor)
